# DNA recombinase auxiliary factor complex

Organism: Canis lupus familiaris
Source: Gene Ontology annotations
Aspect: cellular component
Evidence codes: IBA biological aspect of ancestor; IEA electronic annotation

A protein complex that binds to a recombinase and incrseases its activity.

Genes annotated directly (1):
- PSMC3IP (PSMC3 interacting protein): part of, IBA; IEA

Identifier: GO:0120231
Synonyms: DNA recombinase accessory factor complex; DNA recombinase activator complex
Parent terms: is a enzyme activator complex
